# Zcchc24

Organism: Mus musculus
Source: miEAA, miRTarBase mature

microRNAs (9):
mmu-miR-124-3p, mmu-miR-136-5p, mmu-miR-149-5p, mmu-miR-15a-5p, mmu-miR-223-3p, mmu-miR-24-3p, mmu-miR-301b-3p, mmu-miR-340-5p, mmu-miR-7b-5p
